Organism: Aspergillus nidulans FGSC A4
Source: Gene Ontology annotations
Aspect: biological process
Evidence codes: IEA electronic annotation

Genes annotated directly (2):
- ANIA_00789 (uncharacterized protein): involved in, IEA
- ANIA_01876 (putative DUF21 and CBS domain protein (Mam3)): involved in, IEA

Further genes annotated to more specific terms (4):
ANIA_06940, ANIA_05856, ANIA_03231, ANIA_11138

GO term: magnesium ion homeostasis
Any process involved in the maintenance of an internal steady state of magnesium ions within an organism or cell.
Identifier: GO:0010960
Parent terms: is a monoatomic cation homeostasis; is a inorganic ion homeostasis
Child terms with annotated genes: intracellular magnesium ion homeostasis (4)
